Organism: Candida tropicalis MYA-3404
Source: Gene Ontology annotations
Aspect: biological process
Evidence codes: IEA electronic annotation

Genes annotated directly (1):
- GCN5 (histone acetyltransferase): acts upstream of or within, IEA

GO term: neutrophil-mediated killing of symbiont cell
The directed killing of a symbiont target cell by a neutrophil. The symbiont is defined as the smaller of the organisms involved in a symbiotic interaction.
Identifier: GO:0070943
Synonyms: neutrophil mediated killing of symbiont cell
Parent terms: is a killing of cells of another organism; is a neutrophil mediated cytotoxicity
